Hemolymph
Homo sapiens, Enrichr library Jensen TISSUES

Set type: genes or proteins expressed in a tissue or cell type
Resource: http://tissues.jensenlab.org/

Genes (22):
- ADSL (adenylosuccinate lyase)
- ANK1 (ankyrin 1)
- ARHGAP18 (Rho GTPase activating protein 18)
- BIRC8 (baculoviral IAP repeat containing 8)
- CIB4 (calcium and integrin binding family member 4)
- FCN2 (ficolin 2)
- LBP (lipopolysaccharide binding protein)
- LGALS4 (galectin 4)
- LPXN (leupaxin)
- LYZ (lysozyme)
- MFF (mitochondrial fission factor)
- MGAM (maltase-glucoamylase)
- NPFF (neuropeptide FF-amide peptide precursor)
- NPS (neuropeptide S)
- PGLYRP1 (peptidoglycan recognition protein 1)
- RMRP (RNA component of mitochondrial RNA processing endoribonuclease)
- SNCAIP (synuclein alpha interacting protein)
- SPSB3 (splA/ryanodine receptor domain and SOCS box containing 3)
- TMEM132D (transmembrane protein 132D)
- TREH (trehalase)
- TSLIG2 (tRNA splicing ligase complex subunit 2)
- XK (X-linked Kx blood group antigen, Kell and VPS13A binding protein)
